Organism: Homo sapiens
Source: miEAA, NPInter precursor

microRNAs (5):
hsa-mir-1296, hsa-mir-181d, hsa-mir-206, hsa-mir-411, hsa-mir-30c-1

microRNA set: NEDD4L
